Organism: Mus musculus
Source: miEAA, miRPathDB GO Biological process mature

microRNAs (1):
- mmu-miR-16-5p

microRNA set: positive regulation of cilium assembly
